Breast_Larsson07_76genes
Homo sapiens, GeneSigDB

Supplementary table 7.Translationally regulated ribosomal genes.

Tissue: Breast
Study organism: Human
Platform: affy_U133Plus2
Source paper: PMID 17638893, SuppTable71

Genes (45):
MRPL11, MRPL14, MRPL18, MRPL2, MRPL21, MRPL23, MRPL24, MRPL27, MRPL28, MRPL30, MRPL34, MRPL37, MRPL4, MRPL41, MRPL43, MRPL51, MRPL52, MRPL53, MRPL54, MRPL55, MRPS11, MRPS12, MRPS14, MRPS15, MRPS16,
MRPS17, MRPS18A, MRPS2, MRPS21, MRPS23, MRPS24, MRPS26, MRPS33, MRPS34, MRPS7, MRRF, RPL26L1, RPL36, RPL36A, RPL8, RPLP1, RPS11, RPS19BP1, RPS5, SLC25A10
